Organism: Homo sapiens
Source: SynGO

Annotated genes (1):
- DMXL2 (Dmx like 2): PMID 22875945 (intacttissue, confocal, knockout)

Synaptic term: regulation of proton loading
GO term: GO:1901546
